# exo-alpha-sialidase activity

Organism: Canis lupus familiaris
Source: Gene Ontology annotations
Aspect: molecular function
Evidence codes: IBA biological aspect of ancestor; IEA electronic annotation

Catalysis of the hydrolysis of alpha-(2->3)-, alpha-(2->6)-, alpha-(2->8)-glycosidic linkages of terminal sialic residues in oligosaccharides, glycoproteins, glycolipids, colominic acid and synthetic substrates.

Genes annotated directly: enables, IEA; IBA (4):
- NEU1 (neuraminidase 1)
- NEU2 (neuraminidase 2)
- NEU3 (neuraminidase 3)
- NEU4 (neuraminidase 4)

Identifier: GO:0004308
Parent terms: is a alpha-sialidase activity
